Silver Nitrate
Homo sapiens, Harmonizome dataset CTD Gene-Chemical Interactions

Link: http://ctdbase.org/detail.go?type=chem&acc=D012835
Set type: chemical
Association: gene-chemical associations by manual literature curation
Measurement: association by literature curation

Genes (9):
- IL1B (interleukin 1 beta)
- FBL (fibrillarin rRNA 2'-O-methyltransferase)
- NFE2L2 (NFE2 like bZIP transcription factor 2)
- IL6 (interleukin 6)
- IL4 (interleukin 4)
- MTF1 (metal regulatory transcription factor 1)
- IFNG (interferon gamma)
- HSF1 (heat shock transcription factor 1)
- CD28 (CD28 molecule)
